Organism: Homo sapiens
Source: Human Phenotype Ontology gene annotations

Genes with this phenotype in their diseases (35):
- LRPPRC (leucine rich pentatricopeptide repeat containing): congenital lactic acidosis, Saguenay-Lac-Saint-Jean type (OMIM:220111)
- ABCA1 (ATP binding cassette subfamily A member 1): Tangier disease (OMIM:205400)
- GNB4 (G protein subunit beta 4): Charcot-Marie-Tooth disease dominant intermediate F (OMIM:615185, 2/2)
- EGR2 (early growth response 2): Charcot-Marie-Tooth disease type 3 (OMIM:145900, 1/1)
- SURF1 (SURF1 cytochrome c oxidase assembly factor): Charcot-Marie-Tooth disease type 4K (OMIM:616684)
- UBTF (upstream binding transcription factor): childhood-onset motor and cognitive regression syndrome with extrapyramidal movement disorder (OMIM:617672)
- FLVCR1 (FLVCR choline and heme transporter 1): posterior column ataxia-retinitis pigmentosa syndrome (OMIM:609033)
- MOCS2 (molybdenum cofactor synthesis 2): sulfite oxidase deficiency due to molybdenum cofactor deficiency type B1 (OMIM:252160)
- PLP1 (proteolipid protein 1): Null syndrome (ORPHA:280234, very frequent)
- GDAP1 (ganglioside induced differentiation associated protein 1): Autosomal recessive Charcot-Marie-Tooth disease with hoarseness (ORPHA:101097, very frequent); Autosomal dominant Charcot-Marie-Tooth disease type 2K (ORPHA:99944, frequent); Charcot-Marie-Tooth disease recessive intermediate A (OMIM:608340, 2/2)
- MMACHC (metabolism of cobalamin associated C): Methylmalonic acidemia with homocystinuria, type cblC (ORPHA:79282, occasional)
- ARHGEF10 (Rho guanine nucleotide exchange factor 10): autosomal dominant slowed nerve conduction velocity (OMIM:608236)
- TYROBP (transmembrane immune signaling adaptor TYROBP): polycystic lipomembranous osteodysplasia with sclerosing leukoencephalopathy 1 (OMIM:221770)
- SPTBN1 (spectrin beta, non-erythrocytic 1): developmental delay, impaired speech, and behavioral abnormalities (OMIM:619475, 1/29)
- MAT1A (methionine adenosyltransferase 1A): methionine adenosyltransferase deficiency (OMIM:250850)
- GALC (galactosylceramidase): Krabbe disease (OMIM:245200); Adult Krabbe disease (ORPHA:206448, occasional)
- CTDP1 (CTD phosphatase 1): congenital cataracts-facial dysmorphism-neuropathy syndrome (OMIM:604168)
- PEX16 (peroxisomal biogenesis factor 16): peroxisome biogenesis disorder 8B (OMIM:614877, 1/4)
- KIF1C (kinesin family member 1C): Autosomal spastic paraplegia type 58 (ORPHA:397946, frequent)
- PMP22: Charcot-Marie-Tooth disease type 3 (OMIM:145900, 1/1)
- MOCS1 (molybdenum cofactor synthesis 1): sulfite oxidase deficiency due to molybdenum cofactor deficiency type A (OMIM:252150)
- ARSA (arylsulfatase A): metachromatic leukodystrophy, juvenile form (OMIM:250100)
- SUMF1 (sulfatase modifying factor 1): mucosulfatidosis (OMIM:272200)
- TREM2 (triggering receptor expressed on myeloid cells 2): polycystic lipomembranous osteodysplasia with sclerosing leukoencephalopathy 1 (OMIM:221770)
- FA2H (fatty acid 2-hydroxylase): Autosomal recessive spastic paraplegia type 35 (ORPHA:171629, occasional)
- PMP2: Charcot-Marie-Tooth disease, demyelinating, type 1G (OMIM:618279, 1/1)
- COQ7 (coenzyme Q7, hydroxylase): primary coenzyme Q10 deficiency 8 (OMIM:616733)
- NFU1 (NFU1 iron-sulfur cluster scaffold): hereditary spastic paraplegia 93 (OMIM:620938, 1/17)
- HK1 (hexokinase 1): Charcot-Marie-Tooth disease type 4G (ORPHA:99953, very frequent)
- MPZ (myelin protein zero): Charcot-Marie-Tooth disease type 1B (OMIM:118200, frequent); Charcot-Marie-Tooth disease type 2J (OMIM:607736); Charcot-Marie-Tooth disease type 3 (OMIM:145900, 1/1)
- PSAP (prosaposin): metachromatic leukodystrophy due to saposin B deficiency (OMIM:249900, 2/2)
- MTTP (microsomal triglyceride transfer protein): abetalipoproteinemia (OMIM:200100)
- SOX10 (SRY-box transcription factor 10): PCWH syndrome (OMIM:609136)
- PRX (periaxin): Charcot-Marie-Tooth disease type 4F (OMIM:614895); Charcot-Marie-Tooth disease type 3 (OMIM:145900, 1/1)
- DNM1L (dynamin 1L): encephalopathy, lethal, due to defective mitochondrial peroxisomal fission 1 (OMIM:614388, 1/1)

Genes in whose patients this phenotype was looked for and not seen (1):
- ITPR3 (inositol 1,4,5-trisphosphate receptor type 3): immunodeficiency 133 (OMIM:621254, 0/1)

Further genes annotated to more specific terms (20):
DNM2, GBF1, GCDH, LITAF, MT-ATP6, MT-ND1, MT-ND2, MT-ND3, MT-ND4, MT-ND5, MT-ND6, MT-TK, MT-TL1, MT-TV, MT-TW, NDRG1, NEFL, PRPS1, SBF2, SH3TC2

Phenotype: Peripheral demyelination
A loss of myelin from the internode regions along myelinated nerve fibers of the peripheral nervous system.
Identifier: HP:0011096
Synonyms: Demyelination
Parent terms: is a Abnormal peripheral myelination
Child terms with annotated genes: Segmental peripheral demyelination/remyelination (22); Segmental peripheral demyelination (4); Symmetric peripheral demyelination (1)
